DCLK2
Homo sapiens, miEAA, NPInter mature

microRNAs (2):
- hsa-miR-203a-3p
- hsa-miR-409-3p
